Organism: Homo sapiens
Source: Harmonizome dataset MotifMap Predicted Transcription Factor Targets
Set type: transcription factor
Association: target gene-transcription factor associations predicted using known transcription factor binding site motifs
Measurement: association by computational motif search

Genes (9):
- DBX1 (developing brain homeobox 1)
- BARHL2 (BarH like homeobox 2)
- POU2F1 (POU class 2 homeobox 1)
- NNMT (nicotinamide N-methyltransferase)
- FOXP2 (forkhead box P2)
- MIR2054 (microRNA 2054)
- GRID2 (glutamate ionotropic receptor delta type subunit 2)
- LDLRAP1 (low density lipoprotein receptor adaptor protein 1)
- THSD4 (thrombospondin type 1 domain containing 4)

Gene set: CHX10
visual system homeobox 2. This gene encodes a homeobox protein originally described as a retina-specific transcription factor. Mutations in this gene are associated with microphthalmia, cataracts and iris abnormalities. [provided by RefSeq, Oct 2009] (NCBI Entrez Gene Database, 338917)
